GO term: peroxisome proliferator activated receptor binding
Species: Danio rerio
Database: Gene Ontology annotations
Description: Binding to a peroxisome proliferator activated receptor, alpha, beta or gamma.
Identifier: GO:0042975
Synonyms: PPAR binding
Parent terms: is a signaling receptor binding
Aspect: molecular function
Evidence codes: IBA biological aspect of ancestor

Genes annotated directly (1):
- asxl2 (ASXL transcriptional regulator 2): enables, IBA
